Organism: Bos taurus
Source: Gene Ontology annotations
Aspect: biological process
Evidence codes: IBA biological aspect of ancestor; IEA electronic annotation

Genes annotated directly (5):
- CNOT7 (CCR4-NOT transcription complex subunit 7): involved in, IEA
- PAN3 (poly(A) specific ribonuclease subunit PAN3): involved in, IEA; IBA
- PAN2 (poly(A) specific ribonuclease subunit PAN2): involved in, IEA
- PNLDC1 (PARN like ribonuclease domain containing exonuclease 1): involved in, IBA; IEA
- ZFP36 (ZFP36 ring finger protein): involved in, IEA; IBA

Genes annotated directly: involved in, IBA (6):
- CNOT9 (CCR4-NOT transcription complex subunit 9)
- PDE12 (phosphodiesterase 12)
- PARN (poly(A)-specific ribonuclease)
- ZFP36L2 (ZFP36 ring finger protein like 2)
- CNOT3 (CCR4-NOT transcription complex subunit 3)
- SAMD4B (sterile alpha motif domain containing 4B)

GO term: nuclear-transcribed mRNA poly(A) tail shortening
Shortening of the poly(A) tail of a nuclear-transcribed mRNA from full length to an oligo(A) length.
Identifier: GO:0000289
Parent terms: is a nuclear-transcribed mRNA catabolic process; part of nuclear-transcribed mRNA catabolic process, deadenylation-dependent decay
